# ECF309

Organism: Homo sapiens
Source: DGIdb

Targets (4):
- PIK3CD (phosphatidylinositol-4,5-bisphosphate 3-kinase catalytic subunit delta): inhibitor; GuideToPharmacology
- PIK3CG (phosphatidylinositol-4,5-bisphosphate 3-kinase catalytic subunit gamma): inhibitor; GuideToPharmacology
- MTOR (mechanistic target of rapamycin kinase): inhibitor; GuideToPharmacology
- PIK3CA (phosphatidylinositol-4,5-bisphosphate 3-kinase catalytic subunit alpha): inhibitor; GuideToPharmacology
